Phenotype: lacrimal gland inflammation
Species: Mus musculus
Database: Mouse Genome Informatics, Mammalian Phenotype annotations of single-gene genotypes
Description: local accumulation of fluid, plasma proteins, and leukocytes in the glands that secrete tears
Identifier: MP:0008880
Synonyms: dacryoadenitis
Parent terms: is a abnormal lacrimal gland physiology; is a increased inflammatory response

Genes whose perturbation gives this phenotype (17):
- Ccnt1 (cyclin T1): Ccnt1<Gt(RRR115)Byg>/Ccnt1<Gt(RRR115)Byg> PMID:17938200
- Thbs1 (thrombospondin 1): Thbs1<tm1Hyn>/Thbs1<tm1Hyn> PMID:19700744
- Il4 (interleukin 4): Il4<tm1Cgn>/Il4<tm1Cgn> PMID:16413168; Il4<tm1Cgn>/Il4<tm1Cgn> PMID:18055812
- Fas (Fas cell surface death receptor): Fas<lpr>/Fas<lpr> PMID:8163351; Fas<lpr>/Fas<lpr> PMID:1565490
- Il2 (interleukin 2): Il2<tm1Hor>/Il2<tm1Hor> PMID:17207605
- Id3 (inhibitor of DNA binding 3): Id3<tm1Zhu>/Id3<tm1Zhu> PMID:15485632
- Tgfb1 (transforming growth factor, beta 1): Tgfb1<tm1Doe>/Tgfb1<tm1Doe> PMID:1436033
- Ccr7 (C-C motif chemokine receptor 7): Ccr7<tm1Rfor>/Ccr7<tm1Rfor> PMID:16473829
- Trex1 (three prime repair exonuclease 1): Trex1<tm1.1Fwpe>/Trex1<tm1.1Fwpe> PMID:25848017
- Aire (autoimmune regulator): Aire<tm1Mmat>/Aire<tm1Mmat> PMID:15699112; Aire<tm1Mand>/Aire<+> PMID:18414681; Aire<tm1Mand>/Aire<tm1Mand> PMID:18414681; 2 more
- Il2ra (interleukin 2 receptor, alpha chain): Il2ra<tm1Dw>/Il2ra<tm1Dw> PMID:17207605
- Cyp19a1 (cytochrome P450, family 19, subfamily a, polypeptide 1): Cyp19a1<tm1Sih>/Cyp19a1<tm1Sih> PMID:25447050
- Xcl1 (chemokine (C motif) ligand 1): Xcl1<tm1.1Dnax>/Xcl1<tm1.1Dnax> PMID:21300913
- Nfkbiz (nuclear factor of kappa light polypeptide gene enhancer in B cells inhibitor, zeta): Nfkbiz<tm1Aki>/Nfkbiz<tm1Aki> PMID:23453632
- Traf3ip2 (TRAF3 interacting protein 2): Traf3ip2<tm1.1Lix>/Traf3ip2<tm1.1Lix> PMID:18624351
- Map3k14 (mitogen-activated protein kinase kinase kinase 14): Map3k14<aly>/Map3k14<aly> PMID:9010048
- Ccl21a (C-C motif chemokine ligand 21 (serine)): plt/plt PMID:16473829; Ccl21a<tm1Yout>/Ccl21a<tm1Yout> PMID:28611158
